Organism: Homo sapiens
Source: Harmonizome dataset CTD Gene-Chemical Interactions
Set type: chemical
Association: gene-chemical associations by manual literature curation
Measurement: association by literature curation

Genes (28):
SOX17, CASP3, CASP9, GLRX, TXN2, NQO1, NFE2L2, IGF1R, POR, GPT, SOD2, IL6, MPO, AKT1, IFNG, GPX4, PROP1, MAPK1, KEAP1, CAT, G6PD, GPX1, HMOX1, GCLC, MAPK3,
DDIT3, SOD1, MAPK9

Gene list: Diquat
The organic cation formed formally by addition of an ethylene bridge between the nitrogen atoms of 2,2'-bipyridine. Most often available as the dibromide. (Chemical Entities of Biological Interest Ontology, CHEBI_64163)
Link: http://ctdbase.org/detail.go?type=chem&acc=D004178
